Term: ICD10:L309
Species: Homo sapiens
Database: DISEASES (Jensen lab), knowledge channel; confidence from 1 to 5

Genes annotated directly (3):
- ATP2C1 (ATPase secretory pathway Ca2+ transporting 1): confidence 5, MedlinePlus
- FLG (filaggrin): confidence 5, MedlinePlus
- CARD11 (caspase recruitment domain family member 11): confidence 5, MedlinePlus

Genes annotated directly: confidence 5, MedlinePlus | confidence 4, UniProtKB-KW (10):
KRT5, COL17A1, LAMC2, ITGB4, ITGA6, LAMB3, LAMA3, PLEC, KRT14, COL7A1

Genes annotated directly: confidence 4, UniProtKB-KW (6):
CD151, DSP, DST, EXPH5, ITGA3, KLHL24
